COG3
Homo sapiens, miEAA, NPInter mature

microRNAs (34):
- hsa-miR-130a-3p
- hsa-miR-137-3p
- hsa-miR-138-2-3p
- hsa-miR-148a-3p
- hsa-miR-18a-3p
- hsa-miR-2054
- hsa-miR-217-5p
- hsa-miR-23a-3p
- hsa-miR-23b-3p
- hsa-miR-25-3p
- hsa-miR-298
- hsa-miR-3129-5p
- hsa-miR-3133
- hsa-miR-32-3p
- hsa-miR-346
- hsa-miR-363-3p
- hsa-miR-367-3p
- hsa-miR-425-3p
- hsa-miR-4288
- hsa-miR-4325
- hsa-miR-495-3p
- hsa-miR-507
- hsa-miR-520d-3p
- hsa-miR-524-3p
- hsa-miR-548b-3p
- hsa-miR-557
- hsa-miR-576-3p
- hsa-miR-578
- hsa-miR-632
- hsa-miR-654-3p
- hsa-miR-7-1-3p
- hsa-miR-7-2-3p
- hsa-miR-92a-1-5p
- hsa-miR-92b-3p
